# centripetal follicle cell

Organism: Drosophila melanogaster
Source: Alliance of Genome Resources curated wild-type expression

A follicle cell that migrates from the dorso-anterior of the oocyte associated follicular epithelium, in between the nurse cells and the oocyte. These cells are precursors of the operculum.

Genes expressed here (54):
- 18w (18 wheeler): (oogenesis, RNA in situ) PMID:16580993; (oogenesis stage S11, RNA in situ) PMID:16607637; 1 more
- amos (absent MD neurons and olfactory sensilla): (adult stage, RNA in situ) PMID:10707973; (oogenesis, RNA in situ) PMID:10707973
- Argk1 (Arginine kinase 1): (oogenesis stage S9, in situ reporter) PMID:28610887; (oogenesis stage S10, in situ reporter) PMID:28610887
- bam (bag of marbles): (oogenesis stage S10, RNA in situ) PMID:2279698; (adult stage, RNA in situ) PMID:2279698
- CG11378 (uncharacterized protein): (oogenesis stage S9, RNA in situ) PMID:28610887; (oogenesis stage S10, RNA in situ) PMID:28610887
- CG14834 (uncharacterized protein): (oogenesis stage S10, RNA in situ) PMID:28610887; (oogenesis stage S9, RNA in situ) PMID:28610887
- Cont (Contactin): (oogenesis, immunohistochemistry) PMID:16580993
- ct (cut): (oogenesis stage S10B, immunohistochemistry) PMID:20450903
- Dad (Daughters against dpp): (oogenesis stage S9, in situ reporter) PMID:15857915; (oogenesis stage S10, in situ reporter) PMID:15857915; 1 more
- Delta (delta): (oogenesis stage S11, immunohistochemistry) PMID:8462854; (adult stage, immunohistochemistry) PMID:8462854
- dome (domeless): (oogenesis stage S5, in situ reporter) PMID:12586061; (oogenesis stage S6, in situ reporter) PMID:12586061; 1 more
- dpp (decapentaplegic): (oogenesis stage S10, RNA in situ) PMID:23448685; (adult stage, RNA in situ) PMID:23448685
- EcR (Ecdysone receptor): (oogenesis stage S9, immunohistochemistry) PMID:19350016
- Eip75B (Ecdysone-induced protein 75B): (oogenesis stage S10, in situ reporter) PMID:28610887; (oogenesis stage S9, in situ reporter) PMID:28610887
- emc (extra macrochaetae): (oogenesis stage S10, in situ reporter) PMID:16026970; (oogenesis stage S10, immunohistochemistry) PMID:16026970; 1 more
- exu (exuperantia): (oogenesis stage S10, protein expression) PMID:1756733; (adult stage, protein expression) PMID:1756733
- Fer1HCH (Ferritin 1 heavy chain homologue): (oogenesis stage S10, in situ reporter) PMID:28610887; (oogenesis stage S9, in situ reporter) PMID:28610887
- ftz-f1 (ftz transcription factor 1): (oogenesis, RNA in situ) PMID:16580993
- GILT1 (Gamma-interferon-inducible lysosomal thiol reductase 1): (oogenesis stage S9, in situ reporter) PMID:28610887; (oogenesis stage S10, in situ reporter) PMID:28610887
- Gli (Gliotactin): (oogenesis, immunohistochemistry) PMID:16580993
- GMF (Glia maturation factor): (oogenesis, immunohistochemistry) PMID:25308079
- Hr4 (Hormone receptor 4): (oogenesis stage S10, RNA in situ) PMID:28610887; (oogenesis stage S10, in situ reporter) PMID:28610887; 2 more
- ImpL2 (Ecdysone-inducible gene L2): (oogenesis stage S10, in situ reporter) PMID:28610887; (oogenesis stage S9, in situ reporter) PMID:28610887
- Inx3 (Innexin 3): (oogenesis, immunohistochemistry) PMID:27412523; (adult stage, immunohistochemistry) PMID:27412523; 2 more
- ItgaPS4 (Integrin alphaPS4 subunit): (oogenesis stage S13, RNA in situ) PMID:19035354; (oogenesis stage S12, RNA in situ) PMID:19035354
- kay (kayak): (oogenesis stage S9, RNA in situ) PMID:12701108; (adult stage, RNA in situ) PMID:12701108
- Mad (Mothers against dpp): (oogenesis, immunohistochemistry) PMID:16372348; (oogenesis, immunohistochemistry) PMID:11518508
- Med (Medea): (oogenesis stage S10, immunohistochemistry) PMID:15857915; (oogenesis stage S9, immunohistochemistry) PMID:15857915
- mfas (midline fasciclin): (oogenesis, RNA in situ) PMID:16580993
- mirr (mirror): (oogenesis stage S10, RNA in situ) PMID:11180850; (oogenesis stage S9, RNA in situ) PMID:11180850
- Myo61F (Myosin 61F): (oogenesis, western) PMID:7589814
- nahoda (nahoda): (oogenesis stage S10, RNA in situ) PMID:28610887; (oogenesis stage S9, RNA in situ) PMID:28610887
- Nep2 (Neprilysin 2): (oogenesis stage S10, RNA in situ) PMID:28610887; (oogenesis stage S9, RNA in situ) PMID:28610887; 2 more
- Orc3 (Origin recognition complex subunit 3): (oogenesis stage S10, RNA in situ) PMID:28610887; (oogenesis stage S9, RNA in situ) PMID:28610887
- path (pathetic): (adult stage, in situ reporter) PMID:12324947; (oogenesis stage S10, in situ reporter) PMID:12324947
- PH4alphaEFB (prolyl-4-hydroxylase-alpha EFB): (oogenesis stage S9, in situ reporter) PMID:28610887; (oogenesis stage S10, in situ reporter) PMID:28610887
- PIG-T (Phosphatidylinositol glycan anchor biosynthesis class T): (adult stage, in situ reporter) PMID:12324946; (oogenesis, in situ reporter) PMID:12324946
- porin (porin): (oogenesis stage S9, RNA in situ) PMID:28610887; (oogenesis stage S10, RNA in situ) PMID:28610887
- psd (palisade): (oogenesis stage S10, RNA in situ) PMID:28610887; (oogenesis stage S9, RNA in situ) PMID:28610887
- Rab6 (Rab6): (oogenesis, RNA in situ) PMID:16580993
- RhoGEF64C (Rho guanine nucleotide exchange factor at 64C): (oogenesis, RNA in situ) PMID:16580993
- scyl (scylla): (oogenesis stage S10, in situ reporter) PMID:28610887; (oogenesis stage S9, in situ reporter) PMID:28610887
- shg (shotgun): (oogenesis stage S10A, RNA in situ) PMID:18817893
- Skp2 (S-phase kinase-associated protein 2): (oogenesis stage S10, in situ reporter) PMID:28610887; (oogenesis stage S9, in situ reporter) PMID:28610887
- slbo (slow border cells): (oogenesis stage S10A, in situ reporter) PMID:20450903; (adult stage, in situ reporter) PMID:18477455; 10 more
- sog (short gastrulation): (oogenesis stage S9, RNA in situ) PMID:10903186; (adult stage, RNA in situ) PMID:10903186
- Stat92E (Signal-transducer and activator of transcription protein at 92E): (oogenesis stage S6, immunohistochemistry) PMID:12586061; (oogenesis stage S7, immunohistochemistry) PMID:12586061; 1 more
- Tie (Tie-like receptor tyrosine kinase): (oogenesis, RNA in situ) PMID:16580993
- tkv (thickveins): (adult stage, RNA in situ) PMID:8044839; (oogenesis, RNA in situ) PMID:8044839
- trbl (tribbles): (oogenesis stage S10, in situ reporter) PMID:23305818
- tsl (torso-like): (oogenesis, in situ reporter) PMID:17595301; (oogenesis, RNA in situ) PMID:8276237; 1 more
- ttk (tramtrack): (oogenesis stage S10, immunohistochemistry) PMID:16580993
- Vha16-1 (Vacuolar H[+] ATPase 16kD subunit 1): (adult stage, immunohistochemistry) PMID:27412523; (oogenesis, immunohistochemistry) PMID:27412523
- Yp3 (Yolk protein 3): (oogenesis stage S9, RNA in situ) PMID:28610887; (oogenesis stage S10, RNA in situ) PMID:28610887

Identifier: FBbt:00004906
Synonyms: centripetally migrating follicle cell; CMFC; inwardly migrating follicle cell
Parent terms: is a follicle cell
